ST6GAL2 (Homo sapiens): relations recorded in curated interaction databases

ST6GAL2 interacts with AQP6 (IntAct/BioGRID) [PMID 32296183]; CD53 (IntAct/BioGRID) [PMID 32296183]; CREB3 (BioGRID) [PMID 21516116]; FNDC9 (IntAct/BioGRID) [PMID 32296183]; GIPC3 (IntAct/BioGRID) [PMID 32296183]; GOLM1 (IntAct/BioGRID) [PMID 32296183]; GPX8 (IntAct/BioGRID) [PMID 32296183]; HSD17B13 (IntAct/BioGRID) [PMID 32296183]; MCM7 (IntAct) [PMID 23764002]; PGRMC2 (IntAct/BioGRID) [PMID 32296183]; PSCA (BioGRID) [PMID 32296183]; SLC26A1 (IntAct/BioGRID) [PMID 32296183]; SLC39A2 (IntAct/BioGRID) [PMID 32296183]; SLC7A1 (IntAct/BioGRID) [PMID 32296183]; TIMMDC1 (IntAct/BioGRID) [PMID 32296183]; TMEM14B (IntAct/BioGRID) [PMID 32296183]; TMEM237 (IntAct/BioGRID) [PMID 32296183].